Gene list: Endocrine Cell Pancreas Human
Species: Homo sapiens
Database: Enrichr library CellMarker 2024
Set type: marker genes of a cell type
Resource: http://bio-bigdata.hrbmu.edu.cn/CellMarker/

Genes (11):
- SLC30A8 (solute carrier family 30 member 8)
- IAPP (islet amyloid polypeptide)
- SST (somatostatin)
- PPY (pancreatic polypeptide)
- SEZ6L2 (seizure related 6 homolog like 2)
- LRP11 (LDL receptor related protein 11)
- ISL1 (ISL LIM homeobox 1)
- INS (insulin)
- GCG (glucagon)
- CHGB (chromogranin B)
- DISP2 (dispatched RND transporter family member 2)
